Gene list: Hypomelanotic disorder
Species: Homo sapiens
Database: Enrichr library Rare Diseases GeneRIF ARCHS4 Predictions
Set type: genes associated with a disease
Resource: https://www.ncbi.nlm.nih.gov/gene/about-generif

Genes (200):
ACE2, ACIN1, ACSL5, ACSS1, ADD1, AFF1, AKAP13, AKAP8L, ALDOB, AMN, ANAPC2, ANPEP, AP1G2, ARHGAP4, ARHGEF2, ATP2A3, ATXN2L, BAZ2A, BLTP2, CABIN1, CAPN15, CDHR2, CDHR5, CES2, CIC,
CICP14, CLASRP, CLCN7, CLDN15, CMTR1, CPO, CPSF1, CPT1A, CRAMP1, CREB3L3, CSNK1G2, CUBN, CUL9, CYP4F12, DCAF15, DCAF8, DDX17, DENND4B, DGAT1, DGKQ, DGKZ, DHRS11, DNM2, DOCK11, DOCK2,
DOCK8, DPEP1, DPP7, EFCAB14, EMB, EML3, ENGASE, ENPEP, EP300, ESYT2, FAM193B, FAM53B, FBRS, FES, GAK, GBA3, GOLGA8N, GRAMD4, GRK2, GTPBP1, GUCA2A, HDAC10, HECTD4, HERC1, HERC2,
HSD17B11, HTT, INTS1, KDM2A, KDM3B, KDM5C, KHNYN, KLF13, KMT2B, KMT2D, LDB1, LENG8, LRCH4, MACROH2A1, MAN2A2, MAN2C1, MAPK8IP3, MARF1, MAU2, MCM3AP, MED12, MED13L, MED15, MEP1A, MEP1B,
MGAM, MLLT6, MOGAT2, MYB, MYO15B, MYO18A, MYO1A, MYO9B, NAALADL1, NCKAP1L, NR2C2, NUMA1, NUP210, OGT, PARVG, PCNX1, PCNX3, PDCD6IP, PER1, PHRF1, PI4KA, PIEZO1, PIK3CG, PILRB, PKD1P1,
PLB1, PLCB3, PNPLA7, PPP1R12C, PPP6R1, PRAP1, PRPF8, PRRC2A, RALGDS, REXO1, RNF169, RP11-1212A22.1, RP11-488L18.4, RP11-514P8.6, RP11-958N24.1, RREB1, SBF1, SEC16A, SELENOP, SETD1B, SF1, SGSM2, SI, SLC10A2, SLC13A2,
SLC23A1, SLC38A10, SLC5A1, SLC5A9, SLC6A19, SLC7A9, SLC9A3, SMG1, SNRNP70, SPG11, SPN, SRCAP, SRRM2, STAT5B, STAT6, SUN2, SUPT6H, TAF1C, TAOK2, TBC1D2B, TCF20, TEP1, TMEM259, TMEM63A, TMEM94,
TMIGD1, TNK2, TNRC18, TPCN1, TRAPPC10, TRRAP, TTC7A, TUBGCP6, TYK2, UBA7, UBR4, ULK1, UNC13D, USP19, USP24, VILL, VPS13D, WASH2P, WASH5P, WDR81, WDTC1, WNK1, XPNPEP2, ZNF592, ZSWIM8
